Organism: Caenorhabditis elegans
Source: Gene Ontology annotations
Aspect: biological process
Evidence codes: IMP mutant phenotype

Genes annotated directly (3):
- gcy-35 (Guanylate cyclase domain-containing protein;Soluble guanylate cyclase gcy-35): involved in, IMP PMID:15220933
- tax-2 (Cyclic nucleotide-binding domain-containing protein): involved in, IMP PMID:15220933
- tax-4 (Cyclic nucleotide-gated channel): involved in, IMP PMID:15220933

GO term: response to hyperoxia
Any process that results in a change in state or activity of a cell or an organism (in terms of movement, secretion, enzyme production, gene expression, etc.) as a result of a stimulus indicating increased oxygen tension.
Identifier: GO:0055093
Synonyms: response to hyperoxic stress; response to increased oxygen tension
Parent terms: is a response to stress; is a response to increased oxygen levels
